monoatomic cation transmembrane transport
Homo sapiens, Gene Ontology annotations

The process in which a monoatomic cation is transported across a membrane. Monatomic cations (also called simple cations) are positively charged ions consisting of exactly one atom.

Identifier: GO:0098655
Parent terms: is a monoatomic cation transport; is a monoatomic ion transmembrane transport
Child terms with annotated genes: cobalt ion transport (5); mercury ion transport (1); iron ion transmembrane transport (16); copper ion transmembrane transport (8); nickel cation transmembrane transport (1); sodium ion transmembrane transport (161); cadmium ion transmembrane transport (6); calcium ion transmembrane transport (202); manganese ion transmembrane transport (11); zinc ion transmembrane transport (32); potassium ion transmembrane transport (169); proton transmembrane transport (185); silver ion transmembrane transport (1); magnesium ion transmembrane transport (20)
Aspect: biological process
Further genes annotated only to more specific terms: 623
Evidence codes: IBA biological aspect of ancestor; IDA direct assay; IEA electronic annotation; ISS sequence or structural similarity; NAS non-traceable author statement

Genes annotated directly (15):
- ABCC9 (ATP binding cassette subfamily C member 9): involved in, ISS (has input rubidium(1+)) PMID:26621776
- ATP1A2 (ATPase Na+/K+ transporting subunit alpha 2): involved in, IDA (occurs in plasma membrane) PMID:19372756
- GRIN1 (glutamate ionotropic receptor NMDA type subunit 1): involved in, IDA PMID:24272827; IDA PMID:26875626; NAS PMID:34321660; NAS PMID:36309015; 5 more
- GRIN2A (glutamate ionotropic receptor NMDA type subunit 2A): involved in, IDA PMID:26875626; IDA PMID:38538865; ISS
- GRIN2B (glutamate ionotropic receptor NMDA type subunit 2B): involved in, IDA PMID:24272827; NAS PMID:34321660; IDA PMID:38538865; ISS
- GRIN2C (glutamate ionotropic receptor NMDA type subunit 2C): involved in, IDA PMID:26875626; NAS PMID:36309015; IDA PMID:9489750
- GRIN2D (glutamate ionotropic receptor NMDA type subunit 2D): involved in, IDA PMID:26875626; NAS PMID:36959261; IDA PMID:9489750; IEA
- GRIN3A (glutamate ionotropic receptor NMDA type subunit 3A): involved in, ISS (part of regulation of synaptic plasticity); IEA
- GRIN3B (glutamate ionotropic receptor NMDA type subunit 3B): involved in, ISS (part of regulation of synaptic plasticity)
- PKD1L3 (polycystin 1 like 3, transient receptor potential channel interacting): involved in, IDA PMID:23212381
- PKD2L1 (polycystin 2 like 1, transient receptor potential cation channel): involved in, IDA PMID:23212381
- ROMO1 (reactive oxygen species modulator 1): involved in, IDA PMID:29545371
- SLC29A4 (solute carrier family 29 member 4): involved in, ISS (has target start location external side of plasma membrane; has target end location cytoplasmic side of plasma membrane; has input N-methyl-4-phenylpyridinium; occurs in choroid plexus); IEA
- SLC7A1 (solute carrier family 7 member 1): involved in, ISS
- TRPM1 (transient receptor potential cation channel subfamily M member 1): involved in, IDA PMID:21278253; IBA

Genes annotated directly: involved in, IEA (40):
ANO1, ANO10, AQP1, ATP13A2, ATP13A3, ATP13A4, ATP13A5, ATP8A1, BEST2, CALHM1, CALHM2, CALHM3, CALHM4, CALHM5, CALHM6, CATSPER1, CATSPER2, CATSPER4, CHRNE, GRIA2, KCNH2, MCOLN1, P2RX1, P2RX2, P2RX3,
P2RX4, P2RX5, P2RX6, P2RX7, PIEZO1, PIEZO2, SLC30A9, SLC47A1, TMEM109, TMEM150C, TMEM43, TMEM63A, TMEM63B, TMEM63C, ZACN

Genes annotated directly: involved in, IBA (11):
CNGA1, CNGA2, CNGA3, CNGA4, CNGB1, CNGB3, TRPM3, TRPM4, TRPM5, TRPM6, TRPM7

Complexes and other annotated entities (10):
- NMDA receptor complex, GluN1-GluN2D: involved in, NAS PMID:36959261
- NMDA receptor complex, GluN1-GluN2A-GluN2B: involved in, ISS
- Nax cation channel complex, SCN2B-SCN3B variant: involved in, IEA
- Inward rectifying potassium channel complex, Kir6.2-SUR2A: involved in, ISS (has input rubidium(1+)) PMID:26621776
- Nax cation channel complex, SCN1B-SCN4B variant: involved in, IEA
- Inward rectifier potassium channel 13 complex: involved in, IEA
- NMDA receptor complex, GluN1-GluN2C: involved in, NAS PMID:36309015
- NMDA receptor complex, GluN1-GluN2B: involved in, NAS PMID:34321660
- Nax cation channel complex, SCN3B-SCN4B variant: involved in, IEA
- Nax cation channel complex, SCN1B-SCN2B variant: involved in, IEA
